LARP4B
Homo sapiens, Harmonizome dataset Pathway Commons Protein-Protein Interactions

La ribonucleoprotein domain family, member 4B. This gene encodes a member of an evolutionarily conserved protein family implicated in RNA metabolism and translation. Members of this family are characterized by the presence of an La motif, which is often located adjacent to one or more RNA recognition motifs (RRM). Together, the two motifs constitute the functional region of the protein and enable its interaction with the RNA substrate. This protein family is divided into five sub-families: the genuine La proteins and four La-related protein (LARP) sub-families. The protein encoded by this gene belongs to LARP sub-family 4. It is a cytoplasmic protein that may play a stimulatory role in translation. [provided by RefSeq, Oct 2012] (NCBI Entrez Gene Database, 23185)

Link: http://www.ncbi.nlm.nih.gov/gene/23185
Set type: interacting protein
Association: protein-protein associations from low-throughput or high-throughput protein-protein interaction data
Measurement: association by data aggregation

Genes (645):
KRT6A, CAMK2G, DSP, ARFGEF2, RPS6KA3, RTCA, RRBP1, DHX16, MTHFD1L, TRIM25, STK4, HADHB, PSMA6, PRRC2C, NXF1, HADHA, SQSTM1, HNRNPM, DDX17, KRT2, LARP1, RPS6KA6, PSMD11, TRMT6, TUBA1C,
RPL3, PRPF8, EIF4E, RPS6KA1, PIM1, UBL4A, PKN1, PRRC2A, TNPO1, SERBP1, HNRNPUL2, SRSF3, RECQL, KRT78, PRKAG1, ANXA2, HDLBP, HNRNPAB, HNRNPA1, TBKBP1, FER, EIF2S1, EZR, KRT80, TRMT61A,
JUP, KRT9, GSK3A, YWHAZ, FUBP3, EIF4H, RPL7A, BCAP31, ASF1A, RPS3A, CKAP4, PHB1, TANK, USP39, TMED9, KIFC1, ILF2, DHX36, STUB1, PSMC2, POLD2, SRSF6, EWSR1, ILF3, IGF2BP2,
ENO1, YWHAQ, U2AF1, PPP2CB, IKBKE, RPS6, HSD17B4, S100A9, SSBP1, TSLIG3B, TUBA1B, EIF3H, ATP5F1A, UBC, NUMA1, RPL23A, DDX55, DSC1, ACTN4, KRT13, XAB2, SFPQ, PSMD13, ASCC2, RTCB,
DLST, HNRNPD, RPL17, POLD1, PSMD4, RPS17, KRT5, EIF3E, PSMC5, RPS8, KRT1, POP1, SND1, RPL26L1, PARP1, NUCLEOLIN, PDPK1, MMS19, ATP5F1B, DDR1, PRKAB2, NUAK1, HDAC6, SRSF1, PRKAG2,
S100A8, TUBB4B, RASAL3, GNB4, WDR6, RANBP2, PRKACA, SNRPD3, SYNCRIP, RBMX, RPL10A, DDX3X, CPSF1, ZFP91, FUBP1, FIP1L1, PNO1, MOV10, GTPBP4, THRAP3, HNRNPUL1, EIF2S3, NPM1, RBM14, PSMA4,
LYZ, RPL10, G3BP2, HNRNPA0, MARK4, RPS21, STRAP, HACD3, DARS1, H4C6, IPO7, KRT10, NSUN2, IGF2BP3, RFC5, TUBB, NUDT21, DNAJC9, CLTC, ARRB1, RBM22, MARK3, SLIRP, CPSF6, RPS14,
ASCC3, TRMT112, EIF2S2, NQO2, CCNA1, CIRBP, SNRNP70, GEMIN5, SRSF4, EIF3B, SNRPD2, DDX21, GCN1, NONO, RPS10, POLR1C, SIK3, TPR, RPS18, YTHDF2, RPS26, RPS9, ACLY, PRPF31, CPSF7,
SREK1, ASF1B, RBM15, ZC3H4, UBAP2L, LRPPRC, NOP9, AURKA, PHF3, CAVIN1, PTBP1, PCBP2, XRCC5, PRKDC, RNMT, GAPDH, SNRNP200, AAK1, RAN, COPB2, AIMP1, TFAM, DDX6, LARS1, VCP,
SURF4, RBM26, LGALS3BP, SRSF7, HSPA5, SART1, FAM120A, LSM14A, RPL38, AP2A1, LSM6, COPA, DBR1, RBM3, MVP, RPS29, HNRNPLL, U2AF2, RPL8, PRKAA1, EIF3G, MAP1S, GYS1, LIMA1, QARS,
TNK1, PTK2B, ARG1, AQR, XRCC6, LSM3, HNRNPL, EIF4G3, RPLP2, RPL6, RPN1, MARK2, EIF3A, MDN1, NOLC1, AHNAK, RPL23, HNRNPH1, RPS16, RPS24, DAZAP1, TMED2, KCNAB2, CHMP2A, EIF3M,
CALR, DYNC1I2, NOB1, CCT2, XPO1, RPS2, GOLGB1, RANGAP1, HSPA9, STK3, HNRNPF, CCT7, TNK2, DDX18, PUS1, CSE1L, EIF3I, USP10, DDOST, ATXN2L, G3BP1, RPS4X, RPL27A, EEF1D, KIF2A,
CSNK1A1, MTR, RPL4, POLD3, FBXO22, PPIA, EIF3L, SNRPD1, EPRS1, MATR3, KRT77, IQGAP1, POLRMT, CAMK2D, MLEC, ABCD3, TARDBP, MSH2, EIF3D, GNL3, ARHGEF2, SPTBN1, RPL7, CCT3, RPL5,
DLAT, SEC31B, BCLAF1, DYNC1LI1, MAP3K11, KRT6B, RPS19, SF3B3, EPB41, PRKCSH, KRT15, DDX1, RFC1, RPLP0, CSNK2A1, SMARCAL1, CDK3, RPS12, TUBA4A, TRIM28, TAF15, RPS23, DDX3Y, RAVER1, SF3B4,
RPS11, KHDRBS1, PSMC3, HMGB1, CAMK1D, KRT17, PABPC4, ELAVL1, YWHAE, PRKCA, STAU1, PSMA7, HNRNPK, MOGS, TOE1, EEF1G, RBM42, RARS1, YBX1, AURKB, IARS1, RPL26, COPE, HNRNPH3, SPR,
DYNC1H1, PSMC4, TBK1, EFTUD2, RPL11, KRT4, PUM1, SNRPA, POLR1A, GRWD1, DUS3L, SRSF2, PSMC6, LDHA, TNIK, EIF4A1, RPSA, IGF2BP1, HNRNPA3, RPL37, SF3B1, RPL37A, PRKAB1, CAMKK2, CKAP5,
CNBP, ERH, FLNB, HSPA8, NOP16, RPL35, HSP90AA1, CHLSN, MAP4, HSPA1B, RPS6KA4, PTBP3, MAGED2, LAMB2, KRT14, PSMD12, SGPL1, ALDH3A2, DCD, PSMB4, KCNAB1, NAP1L1, RPLP1, SIRT7, MYL6,
MSH6, PSMB1, DDX20, DYNC1LI2, SHMT2, RPL14, DDX5, PSMA2, SCAF11, TFG, RUVBL1, HSP90AB1, TSLIG3A, KPNB1, RPL36A, UBA52, PABPC1, RPL27, XRN2, ALB, ANXA1, PRPF6, BUD31, RPL15, BAG6,
NAT10, FXR1, MRE11, CUL3, RPN2, TIA1, C1QTNF9, RTRAF, PKM, PRKCD, PSMD2, HSPB1, DSG1, CSTF3, KRT8, EIF4G1, DNAJC13, NARS1, ECPAS, AP2M1, RPS15A, GANAB, H1-2, PLEC, PRDX1,
ASAH1, SF3B2, LIN28A, ULK3, DHX30, TCP1, SYMPK, RPS20, UPF1, TMED10, SIK2, HNRNPA2B1, RPS27, RPL24, HNRNPC, LSM4, PUF60, STK10, LSM2, EIF4B, MTREX, RPS13, DHX9, GAK, PSMD1,
RPS3, CCT6A, HNRNPDL, RPL13, SRSF5, PSMC1, CPSF2, CAPRIN1, RPS5, SYK, NOP2, SRPK1, RPL18, CALCOCO2, KRT18, RPL18A, ZC3H15, RUVBL2, AIMP2, RPS15, RBM10, PKN2, BUD23, RACK1, SSB,
SRSF9, CELF2, RPS25, PPL, HRNR, FMR1, RPL12, DYNLL1, SRSF11, RPL13A, POLDIP3, LRRC59, GSK3B, CCT4, LSM7, TP53BP1, ANP32A, FLG2, MPO, CAT, IDS, PCBP1, FUS, SMC4, HECW2,
MAP1B, KARS1, NAA38, EIF3F, SPTAN1, DDB1, DIS3, EIF3K, KTN1, RBM27, KRT7, RPL31, RPL30, GPRC5A, EIF3C, YWHAG, TXN, RPS28, EXOSC10, KRT16, CSDE1, ZCCHC3, SNRPA1, H1-5, SNRPB2,
CDV3, PIGK, HNRNPR, TRMT2A, PSPC1, SUB1, PRMT1, RPL22, COPB1, TIAL1, HSP90B1, HSPA4, PRPF19, AZI2, HNRNPU, KRT19, BMP2K, HSPD1, ALYREF, AP2B1, MAPK14, LSM12, YBEY, GEMIN4, RBBP7,
SRP14, KHSRP, MAPK8, HSPH1, FLNA, ATP2A2, CAD, CCAR1, DHX15, EEF2, LARP4, MELK, KPNA2, CDK18, PRKAA2, FLII, MTDH, NSRP1, EPPK1, RPS7, GTF2I, FASN, ACOX1, SRP9, RPL19,
RFC4, ZRANB2, DHX8, RBM39, MARS1, GSN, PABPN1, PSMD3, CWF19L1, TGM3, RPL35A, SF3A1, PPP5C, ACACA, LARP1B, COPS5, MYH9, NTPCR, PDIA4, PES1
